# lipid oxidation

Organism: Xenopus tropicalis
Source: Gene Ontology annotations
Aspect: biological process
Evidence codes: IBA biological aspect of ancestor; IEA electronic annotation

The removal of one or more electrons from a lipid, with or without the concomitant removal of a proton or protons, by reaction with an electron-accepting substance, by addition of oxygen or by removal of hydrogen.

Genes annotated directly (1):
- LOC116408939 (hydroperoxide isomerase ALOXE3-like): acts upstream of or within, IEA

Genes annotated directly: acts upstream of or within, IEA | involved in, IBA (5):
alox12b alox15b alox5 LOC100494678 LOC100496875

Further genes annotated to more specific terms (40):
- abcd1 (ATP binding cassette subfamily D member 1)
- abcd2 (ATP binding cassette subfamily D member 2)
- abcd3 (ATP binding cassette subfamily D member 3)
- abcd4 (ATP binding cassette subfamily D member 4)
- acaa1 (acetyl-CoA acyltransferase 1)
- acaa2 (acetyl-CoA acyltransferase 2)
- acad11 (acyl-CoA dehydrogenase family member 11)
- acadl (acyl-CoA dehydrogenase long chain)
- acadm (acyl-CoA dehydrogenase medium chain)
- acads (acyl-CoA dehydrogenase short chain)
- acadvl (acyl-CoA dehydrogenase very long chain)
- acat1 (acetyl-CoA acetyltransferase 1)
- acox1 (acyl-CoA oxidase 1, palmitoyl)
- acox2 (acyl-CoA oxidase 2, branched chain)
- acox3 (acyl-CoA oxidase 3, pristanoyl)
- acoxl (acyl-CoA oxidase like)
- auh (AU RNA binding protein/enoyl-CoA hydratase)
- cpt1a (carnitine palmitoyltransferase 1A)
- cpt1al (carnitine palmitoyltransferase 1A (liver) like)
- cpt1b (carnitine palmitoyltransferase 1B)
- cpt2 (carnitine palmitoyltransferase 2)
- decr1 (2,4-dienoyl-CoA reductase 1)
- ech1 (enoyl-CoA hydratase 1, peroxisomal)
- echdc1 (ethylmalonyl-CoA decarboxylase 1)
- echdc2 (enoyl-CoA hydratase domain containing 2)
- echs1 (enoyl-CoA hydratase, short chain, 1, mitochondrial)
- eci1 (enoyl-CoA delta isomerase 1)
- eci2 (enoyl-CoA delta isomerase 2)
- eci3 (enoyl-CoA delta isomerase 3)
- ehhadh (enoyl-CoA, hydratase/3-hydroxyacyl CoA dehydrogenase)
- etfa (electron transfer flavoprotein subunit alpha)
- etfb (electron transfer flavoprotein subunit beta)
- gcdh (glutaryl-CoA dehydrogenase)
- hacl1 (2-hydroxyacyl-CoA lyase 1)
- hadh (hydroxyacyl-CoA dehydrogenase)
- hadha (hydroxyacyl-CoA dehydrogenase trifunctional multienzyme complex subunit alpha)
- hadhb (hydroxyacyl-CoA dehydrogenase trifunctional multienzyme complex subunit beta)
- hsd17b4 (hydroxysteroid (17-beta) dehydrogenase 4)
- MGC147631 (acyl-CoA dehydrogenase (3J649))
- phyh (phytanoyl-CoA 2-hydroxylase)

Identifier: GO:0034440
Parent terms: is a lipid modification
Child terms with annotated genes: fatty acid oxidation (40)
